Set: Hypocalcemia
Species: Homo sapiens
Database: Enrichr library DisGeNET
Set type: genes associated with a disease
Resource: https://www.disgenet.org

Genes (51):
ADH1A ALG12 ARVCF BTK CAMKMT CASR CAV1 CHD7 CHDH CLDN16 COMT CYP27B1 DGCR DGCR2 DGCR6 DGCR8 ESS2 FAM111A FGF23 GCM2 GNA11 GNAS GNAS-AS1 GP1BB HIRA
IFT122 JMJD1C LRP2 NPS ORAI1 PDE4D POMC PPM1B PREPL PRKAR1A PTH PTRH1 RMRP RREB1 SEC24C SEMA3E SLC3A1 SLC4A1 STIM1 STX16 TBCE TBX1 TRPM6 UBR1 UFD1
VDR
